PREX2
Homo sapiens, miEAA, miRTarBase mature

microRNAs (9):
hsa-miR-219b-5p, hsa-miR-3190-5p, hsa-miR-335-5p, hsa-miR-338-3p, hsa-miR-3926, hsa-miR-4433a-3p, hsa-miR-4768-3p, hsa-miR-548s, hsa-miR-6849-3p
